C5L2 anaphylatoxin chemotactic receptor binding (GO:0031715)
Homo sapiens, miEAA, GO Annotations indirect mature

microRNAs (110):
- hsa-miR-122-5p
- hsa-miR-1227-3p
- hsa-miR-1247-3p
- hsa-miR-127-5p
- hsa-miR-1273h-5p
- hsa-miR-1297
- hsa-miR-1304-3p
- hsa-miR-1306-5p
- hsa-miR-1307-3p
- hsa-miR-149-3p
- hsa-miR-1827
- hsa-miR-216a-5p
- hsa-miR-216b-5p
- hsa-miR-219b-3p
- hsa-miR-25-5p
- hsa-miR-26a-5p
- hsa-miR-26b-5p
- hsa-miR-302f
- hsa-miR-30b-3p
- hsa-miR-30c-1-3p
- hsa-miR-30c-2-3p
- hsa-miR-3135b
- hsa-miR-3192-5p
- hsa-miR-3199
- hsa-miR-320e
- hsa-miR-365a-5p
- hsa-miR-365b-5p
- hsa-miR-3689a-3p
- hsa-miR-3689b-3p
- hsa-miR-3689c
- hsa-miR-3689d
- hsa-miR-377-5p
- hsa-miR-3928-5p
- hsa-miR-3929
- hsa-miR-4252
- hsa-miR-4284
- hsa-miR-4432
- hsa-miR-4438
- hsa-miR-4465
- hsa-miR-4478
- hsa-miR-4486
- hsa-miR-4522
- hsa-miR-4537
- hsa-miR-455-3p
- hsa-miR-4635
- hsa-miR-4638-5p
- hsa-miR-4649-3p
- hsa-miR-4649-5p
- hsa-miR-4722-5p
- hsa-miR-4728-5p
- hsa-miR-4768-3p
- hsa-miR-4772-3p
- hsa-miR-4793-3p
- hsa-miR-485-5p
- hsa-miR-5001-3p
- hsa-miR-504-3p
- hsa-miR-513c-5p
- hsa-miR-514b-5p
- hsa-miR-5186
- hsa-miR-550b-2-5p
- hsa-miR-552-3p
- hsa-miR-562
- hsa-miR-5690
- hsa-miR-5697
- hsa-miR-5698
- hsa-miR-589-3p
- hsa-miR-6086
- hsa-miR-6134
- hsa-miR-6499-3p
- hsa-miR-6504-3p
- hsa-miR-6512-3p
- hsa-miR-6516-5p
- hsa-miR-658
- hsa-miR-661
- hsa-miR-665
- hsa-miR-6720-5p
- hsa-miR-6722-5p
- hsa-miR-6729-5p
- hsa-miR-6741-3p
- hsa-miR-6779-5p
- hsa-miR-6780a-5p
- hsa-miR-6785-5p
- hsa-miR-6787-3p
- hsa-miR-6788-5p
- hsa-miR-6799-5p
- hsa-miR-6806-3p
- hsa-miR-6808-5p
- hsa-miR-6819-3p
- hsa-miR-6849-3p
- hsa-miR-6851-5p
- hsa-miR-6877-3p
- hsa-miR-6880-5p
- hsa-miR-6883-5p
- hsa-miR-6884-5p
- hsa-miR-6889-3p
- hsa-miR-6890-3p
- hsa-miR-6893-5p
- hsa-miR-7106-5p
- hsa-miR-7151-3p
- hsa-miR-7160-5p
- hsa-miR-766-3p
- hsa-miR-7703
- hsa-miR-7843-3p
- hsa-miR-7847-3p
- hsa-miR-8052
- hsa-miR-887-5p
- hsa-miR-890
- hsa-miR-939-3p
- hsa-miR-940
- hsa-miR-98-5p
